Organism: Bos taurus
Source: Gene Ontology annotations
Aspect: biological process
Evidence codes: IEA electronic annotation

Genes annotated directly (1):
- MESP1 (mesoderm posterior bHLH transcription factor 1): involved in, IEA

GO term: cardioblast migration to the midline involved in heart field formation
The orderly movement of a cardioblast toward the midline to form the heart field. A cardioblast is a cardiac precursor cell. It is a cell that has been committed to a cardiac fate, but will undergo more cell division rather than terminally differentiating.
Identifier: GO:0060975
Synonyms: cardiac progenitor cell midline migration; cardioblast midline convergence
Parent terms: is a cardioblast migration; is a cell migration to the midline involved in heart development; part of convergent extension involved in organogenesis
